Hr4 (Hormone receptor 4)
Drosophila melanogaster, TFLink, small- and large-scale evidence

Targets (17):
CG8320 CG5611 Mtl CG2698 Hsp27 CG32243 mRpL41 CG11357 CG8079 Rtnl1 CG1792 GstE13 Kmn2 Rtnl1-RD CG42550-RA Pex11 CG9399
